Organism: Canis lupus familiaris
Source: Gene Ontology annotations
Aspect: biological process
Evidence codes: IEA electronic annotation

Genes annotated directly (1):
- NFIB (nuclear factor I B): involved in, IEA

GO term: negative regulation of epithelial cell proliferation involved in lung morphogenesis
Any process that stops, prevents or reduces the frequency, rate or extent of epithelial cell proliferation involved in lung morphogenesis.
Identifier: GO:2000795
Parent terms: is a negative regulation of epithelial cell proliferation; is a regulation of epithelial cell proliferation involved in lung morphogenesis
Regulates: negatively regulates epithelial cell proliferation involved in lung morphogenesis
